Organism: Mus musculus (genes given as human orthologs)
Source: Harmonizome dataset MPO Gene-Phenotype Associations
Set type: phenotype
Association: gene-phenotype associations from phenotyping studies of knockout mice
Measurement: association by various assays depending on phenotype

Genes (11):
- APP (amyloid beta precursor protein)
- CNR1 (cannabinoid receptor 1)
- MAPK3 (mitogen-activated protein kinase 3)
- NTAN1 (N-terminal asparagine amidase)
- PAK5 (p21 (RAC1) activated kinase 5)
- PLAT (plasminogen activator, tissue type)
- RASGRF1 (Ras protein specific guanine nucleotide releasing factor 1)
- SLC6A4 (solute carrier family 6 member 4)
- TACR3 (tachykinin receptor 3)
- TH (tyrosine hydroxylase)
- WWC1 (WW and C2 domain containing 1)

Set: abnormal active avoidance behavior
anomaly in the ability to escape a hostile environment to actively avoid the unpleasant or punishing stimuli ( e.g. shock) previously encountered in this environment (Mammalian Phenotype Ontology, MP_0002798)
Link: http://www.informatics.jax.org/searches/Phat.cgi?id=MP:0002798
